Inositol-P-ceramide
Homo sapiens, Harmonizome dataset HMDB Metabolites of Enzymes

Link: http://www.hmdb.ca/metabolites/HMDB12237
Set type: metabolite
Association: protein-metabolite associations by manual literature curation
Measurement: association by literature curation

Genes (57):
CPTP, CD1B, GALC, GPAA1, PIGZ, SMPD3, PIGW, GM2A, PIGL, CD1A, PIGG, CD1D, PLEKHA8, CD1E, PIGA, PIGH, CERS5, PIGU, PIGO, PIGP, ACER1, GBGT1, PIGC, KLRB1, B3GALT5,
PIGY, PIGN, SMPD4, NPC2, GLTP, PIGS, PIGF, GLTPD2, PLEKHA8P1, ENPP7, CD1C, ASAH2B, PIGB, ACER2, PIGQ, SMPD1, ASAH2, CERS1, PIGT, GBA2, ABCA7, SMPD2, PIGV, LBP, GBA1,
CERT1, PIGX, UGCG, PIGM, PIGK, B3GNT5, ASAH1
